aspartate carbamoyltransferase activity
Danio rerio, Gene Ontology annotations

Catalysis of the reaction: L-aspartate + carbamoyl phosphate = N-carbamoyl-L-aspartate + H+ + phosphate.

Identifier: GO:0004070
Parent terms: is a carboxyl- or carbamoyltransferase activity
Aspect: molecular function
Evidence codes: IBA biological aspect of ancestor; IEA electronic annotation

Genes annotated directly (1):
- cad (carbamoyl-phosphate synthetase 2, aspartate transcarbamylase, and dihydroorotase): enables, IEA; IBA
